Organism: Homo sapiens
Source: Harmonizome dataset PID Pathways
Set type: pathway
Association: protein-pathway associations from curated pathways
Measurement: association by literature curation

Genes (67):
- RB1CC1 (RB1 inducible coiled-coil 1)
- SSPOP (SCO-spondin, pseudogene)
- RPTOR (regulatory associated protein of MTOR complex 1)
- MLST8 (MTOR associated protein MLST8)
- IRS1 (insulin receptor substrate 1)
- PRR5 (proline rich 5)
- POLDIP3 (DNA polymerase delta interacting protein 3)
- CYCS (cytochrome c, somatic)
- DDIT4 (DNA damage inducible transcript 4)
- PLD1 (phospholipase D1)
- CCNE1 (cyclin E1)
- YWHAQ (tyrosine 3-monooxygenase/tryptophan 5-monooxygenase activation protein theta)
- EIF4A1 (eukaryotic translation initiation factor 4A1)
- MAPK3 (mitogen-activated protein kinase 3)
- TSC2 (TSC complex subunit 2)
- PLD2 (phospholipase D2)
- AKT1S1 (AKT1 substrate 1)
- RAF1 (Raf-1 proto-oncogene, serine/threonine kinase)
- YWHAH (tyrosine 3-monooxygenase/tryptophan 5-monooxygenase activation protein eta)
- YY1 (YY1 transcription factor)
- RRAGA (Ras related GTP binding A)
- AKT1 (AKT serine/threonine kinase 1)
- MAPK1 (mitogen-activated protein kinase 1)
- RRAGD (Ras related GTP binding D)
- EIF4E (eukaryotic translation initiation factor 4E)
- FBXW11 (F-box and WD repeat domain containing 11)
- CLIP1 (CAP-Gly domain containing linker protein 1)
- NRAS (NRAS proto-oncogene, GTPase)
- MAPKAP1 (MAPK associated protein 1)
- PPARGC1A (PPARG coactivator 1 alpha)
- HRAS (HRas proto-oncogene, GTPase)
- YWHAZ (tyrosine 3-monooxygenase/tryptophan 5-monooxygenase activation protein zeta)
- RRAGC (Ras related GTP binding C)
- YWHAB (tyrosine 3-monooxygenase/tryptophan 5-monooxygenase activation protein beta)
- RPS6KB1 (ribosomal protein S6 kinase B1)
- SFN (stratifin)
- EIF4EBP1 (eukaryotic translation initiation factor 4E binding protein 1)
- RRN3 (RNA polymerase I transcription factor RRN3)
- ATG13 (autophagy related 13)
- YWHAE (tyrosine 3-monooxygenase/tryptophan 5-monooxygenase activation protein epsilon)
- RRAGB (Ras related GTP binding B)
- MTOR (mechanistic target of rapamycin kinase)
- RHOA (ras homolog family member A)
- IKBKB (inhibitor of nuclear factor kappa B kinase subunit beta)
- TSC1 (TSC complex subunit 1)
- SREBF1 (sterol regulatory element binding transcription factor 1)
- RICTOR (RPTOR independent companion of MTOR complex 2)
- PDCD4 (programmed cell death 4)
- SGK1 (serum/glucocorticoid regulated kinase 1)
- DEPTOR (DEP domain containing MTOR interacting protein)
- RPS6KA1 (ribosomal protein S6 kinase A1)
- BNIP3 (BCL2 interacting protein 3)
- EIF4B (eukaryotic translation initiation factor 4B)
- PRKCA (protein kinase C alpha)
- PXN (paxillin)
- MAP2K1 (mitogen-activated protein kinase kinase 1)
- PDPK1 (3-phosphoinositide dependent protein kinase 1)
- ULK1 (unc-51 like autophagy activating kinase 1)
- PML (PML nuclear body scaffold)
- RHEB (Ras homolog, mTORC1 binding)
- CDK2 (cyclin dependent kinase 2)
- BRAF (B-Raf proto-oncogene, serine/threonine kinase)
- MAP2K2 (mitogen-activated protein kinase kinase 2)
- EEF2 (eukaryotic translation elongation factor 2)
- RAC1 (Rac family small GTPase 1)
- YWHAG (tyrosine 3-monooxygenase/tryptophan 5-monooxygenase activation protein gamma)
- ULK2 (unc-51 like autophagy activating kinase 2)

Set: mTOR signaling pathway
mTOR signaling pathway regulates cellular processes such as translation, ribosome biogenesis, cell growth and autophagy and is regulated or responds to growth factors, energy metabolites and/or levels of nutrients. (Pathway Ontology, PW_0000180)
Link: http://public.ndexbio.org/#/network/559dd850-6194-11e5-8ac5-06603eb7f303
